# adenosylmethionine decarboxylase activity

Organism: Macaca mulatta
Source: Gene Ontology annotations
Aspect: molecular function
Evidence codes: IBA biological aspect of ancestor; IEA electronic annotation

Catalysis of the reaction: S-adenosyl-L-methionine + H+ = S-adenosylmethioninamine + CO2.

Genes annotated directly (1):
- AMD1 (adenosylmethionine decarboxylase 1): enables, IEA; IBA

Identifier: GO:0004014
Synonyms: adenosyl methionine decarboxylase activity
Parent terms: is a carboxy-lyase activity
